SP5 (Sp5 transcription factor)
Homo sapiens, ChEA3, Enrichr query co-occurrence library

Content: the 300 genes that most often appear with the factor in gene lists submitted for enrichment analysis

Co-occurring genes (299):
LEF1, EGR1, BMP7, CXCR4, GAD1, AXIN2, FOS, AURKB, PTP4A3, BHLHE40, SERPINB8, LRIG1, HEY1, FOXQ1, IGFBP3, NOTUM, CYP1B1, CYP26A1, EOMES, DLEC1, NCOA3, FST, CLDN3, TINAGL1, MSX1,
SERPINE2, ID1, COL1A1, BMP4, VSIG2, ZIC2, MAFB, ID3, CELSR1, GDF15, CCN1, CXCL10, SOX9, HOOK2, CXXC1, DLL1, WFDC2, DLK1, PITX2, TBX3, SEMA6A, CCND1, OSER1, SHISA2, MEIS2,
DUSP6, NKD1, MSX2, PHLDA1, TNFRSF19, CDKN1A, CLU, NR2F2, VCAN, THBS1, INSM1, SFRP2, LHX1, FOXA2, LRP2, FZR1, TGFBI, GBX2, ALDH1A2, FANCA, DDR2, IGFBP2, PDGFRA, FZD9, EPHA4,
CACHD1, TWIST1, GATA3, IGFBP5, LGR5, OTX1, FZD2, EGLN3, CA2, MYB, WNT3, SOX17, OTX2, DUSP4, IRX3, RHOU, LGALS12, ATF3, TNC, SLIT2, ENC1, APCDD1, DKK1, CENPF, WNT5A,
FOXA1, MRTFA, IER3, PCDH8, LGALSL, PROM1, BMP2, SIX1, KIT, FRZB, NRP1, CCN2, SULF1, GADD45G, GATA6, FZD7, EFNB2, RORA, SP8, RGMA, RPRM, DDIT4, EGR2, LPAR1, PDK4,
ARID4A, IRX2, SHISA3, ZBTB16, ASS1, NEFL, LMO2, DCLK1, SMIM29, GJA1, VIM, LOXL2, PCDHB16, ID2, CCDC3, REXO2, PRICKLE1, HMCN1, KLF4, CXCL12, FOXC1, EDNRB, RGS2, PAX6, MYCN,
CD44, KIF26B, COLEC11, RSPO3, IRX1, BAMBI, CYP26B1, GPC4, EFEMP1, S100G, KRT18, FLRT3, HAND1, SOCS3, EBF3, GATD3, ETV5, CA4, TFAP2C, ARL4C, CDX2, TESC, COL3A1, COLEC12, LOX,
CRABP1, ACTA2, MEIS1, NRN1, TNFRSF12A, PROX1, PRSS8, PKDCC, ITM2C, FMO4, GPC3, MLXIPL, BMPER, NELL2, SEL1L3, CRLF1, SGK3, SLC27A2, SOAT2, SNAI2, DPP4, DLX2, EBF2, LGALS1, ONECUT2,
ADM, CSTB, NR4A2, IGF2, CBLN1, RRM2, KDR, SMOC1, ID4, COL2A1, PCDH10, NGFR, IFITM1, CDH11, EVX1, ITPKA, OLFML3, MFAP4, HES6, LYPD6B, H19, CADM1, ETV4, HAS2, EPCAM,
KIF1A, SFRP1, PPP1R1B, INHBB, CKB, HHEX, MOXD1, ADAMTS1, EFNA5, PTN, BCL11A, CAMK2N1, ADRA2A, ATP1A2, TXNIP, NAV2, SPON1, PCOLCE2, NT5E, EDN1, ZIC5, CPA4, GJB2, PLPPR3, LHX2,
PXDN, NR5A2, IER5, CADPS2, ANPEP, TBXT, IGFBP4, CGNL1, PCDH7, GFRA1, SOX4, DACH1, CDK6, ZIC3, EGFR, FRAS1, NRG1, TUBB2B, KRT23, FGFR2, KLF2, MYC, SOX2, GATA2, STC2,
FADS1, WNT7B, TMEM54, MLF2, COL13A1, ESRRG, EBF1, KIF26A, NR2F1, CDCA7, SALL4, MN1, DSP, FGF8, PDZRN3, LRIG3, FASN, BTG2, JUN, NTN1, RNF43, EPAS1, SPRY2, APOE
